Zosterisessor ophiocephalus: curated Gene Ontology annotations
Source: UniProt-GOA
Evidence codes: ISS sequence or structural similarity

membrane (cellular component, GO:0016020)
- rho (Rhodopsin): located in, ISS

photoreceptor disc membrane (cellular component, GO:0097381)
- rho: located in, ISS

plasma membrane (cellular component, GO:0005886)
- rho: located in, ISS

11-cis retinal binding (molecular function, GO:0005502)
- rho: enables, ISS

G protein-coupled photoreceptor activity (molecular function, GO:0008020)
- rho: enables, ISS

G protein-coupled opsin signaling pathway (biological process, GO:0016056)
- rho: involved in, ISS

absorption of visible light (biological process, GO:0016038)
- rho: involved in, ISS

transducin-mediated opsin signaling pathway (biological process, GO:0141190)
- rho: involved in, ISS
